Organism: Homo sapiens
Source: ChEA3 tissue library, upper GI
Content: genes co-expressed with the factor in samples of this tissue

Co-expressed genes (300):
GPR88, RP11-123M21.2, AC098614.1, RP11-680H20.1, CDC20P1, ZNF534, GSTA9P, RPL7AP71, SNRPCP9, RP11-529K1.3, XXBAC-B476C20.10, RPS7P4, NAGA, RP4-641G12.3, CHRD, CLEC4A, TMCO6, GS1-124K5.2, RP11-544A12.5, BRINP1, ZSWIM4, RPL23AP43, ENTPD2, C8orf58, PLEKHG7,
RP11-252I14.1, BMS1P10, ZGRF1, RP11-428P16.3, FAM86B2, RCL1, CXCR5, ACER1, AC009961.2, TREX2, CDKN2C, LMF1, ENOPH1, TBX18, PDE1B, MEF2A, TNRC6A, RPS18P6, RP11-365F18.3, RTP1, GEMIN2, ETV6, CDH4, CALCB, ZNF135,
PIGZ, AOX2P, RP11-163G10.2, ZEB2P1, HIBCH, RAD17, AMPD2, FAM174A, C4orf46, RP11-9D8.1, SLC45A1, ANKZF1, PCDHB2, KLF11, ZHX1-C8orf76, HLA-DQB2, ST8SIA5, ATP6V1D, IL9R, ELP3, CTDP1, LRRC4B, STRN4, RPS27AP2, AC245100.1,
MEP1B, TBX6, DMXL2, C8orf34, MXD4, MORN5, EPS15, RABEPK, RP11-576C12.1, YJEFN3, RPL12P23, AC005251.3, CCNJ, DCAF17, AC009133.22, INTS7, PIKFYVE, RP11-193E15.4, DHX29, LILRA5, B3GNT8, CICP22, CDH23, NKRF, PHF14,
ARL6, ABCB8, SHISA3, TRPC6, RPL21P7, GCK, AC073052.1, BMS1P15, LURAP1, PLAC9, RP3-423B22.5, EMILIN2, CLEC4M, CD48, PPP1CC, RPL37P2, DUXAP7, SYNGAP1, AADAT, BMS1P9, MTMR12, TGFBR3, FOLH1, DPY19L4, RP11-372E1.1,
WDR83, TRABD2B, ZNF772, GLDN, CYP51A1P3, IMPA2, FAM20B, TRAPPC2L, TPST2, SOSTDC1, CLK2, ZNF736, HADHB, NRBF2P4, SLC6A2, TRAV39, RBM17P3, NWD1, ZNF44, SULF1, IPO11, DNAJB5, ARRB1, FHIP2A, EDIL3,
MAP3K1, ZNF235, CTD-2349B8.1, PCDH11X, WSCD2, LINGO3, B9D2, LNX2, HAS2, NPTXR, CHAF1B, RP11-159H3.1, GPATCH1, IRF7, MYADML, NOP56P1, ZNF782, IKZF5, BCL2L2-PABPN1, MYO16, RPS18P12, TMSB4XP2, WDTC1, UNC13A, RP11-8L18.2,
UCHL5, INSL6, DPH7, BAG5, SERTAD2, THBS2, GSTM2, CNTNAP1, RP11-162A12.3, TAFAZZIN, DNTTIP1, ADPRHL1, LYRM4, PIGB, BRI3BPP1, AC113404.1, DDX19A, FBXO40, METTL1, PARG, LMX1B, CCM2L, PIGA, SNRPCP13, GALNTL6,
ABCA6, ZBTB46, MTARC2, RPL27AP5, SULT1A2, GCNT1, RPL17P41, CERS6, FANCG, TBC1D26, PEX11A, PIGK, NSMAF, OLA1P3, FRG1GP, SHC1, SSR3, RPL12P16, VPS9D1, CES1P1, MTND2P12, NAALADL1, OR13I1P, MAP2K4P1, SLC52A2,
SPATA31A7, MAU2, C1QTNF3, IQCN, ADAMTS19, COL21A1, CLDN22, OR11A1, IRX2, RILPL2, HPCA, ZNF285, CHRAC1, ADAM29, XAGE5, LYSMD4, CLVS1, ZNF141, NCOA5, DPAGT1, PYROXD2, UFC1, SLC46A1, ZNF395, ACTR6,
SHF, TIAM1, UQCC4, TVP23C, BPI, PSEN2, ZC3HC1, DOLPP1, DPF2, ELOA3BP, WRN, CTD-3092A11.1, TMEM67, ZNF324, ELMO1, PABPC4, ADGRD1, XYLT2, SEMA3A, AC073072.1, RPL9P2, POU2F3, MAP4K4, POLR2C, NCKAP5L,
ZNF823, DRP2, IFIT5, TTBK1, RPSAP46, SLC51B, RP11-584P21.4, RP11-409K15.1, CH17-184J24.1, ZSCAN4, FBXO44, ATP6AP1, RTBDN, MRPL35, ADAM1A, RP4-701O16.5, DSCC1, ELMOD3, LRGUK, IDH3G, FBLN7, WNT9B, CAMK1D, MALSU1, GPR137

Transcription factor: ZNF485 (zinc finger protein 485)
